Disease: autosomal recessive spinocerebellar ataxia 12
Species: Drosophila melanogaster
Database: Alliance of Genome Resources disease annotations
Description: An autosomal recessive cerebellar ataxia that is characterized by onset of generalized seizures in infancy, delayed psychomotor development with mental retardation, and cerebellar ataxia and that has material basis in homozygous mutation in the WWOX gene on chromosome 16q23.
Identifier: DOID:0080060
Synonyms: SCAR12; spinocerebellar ataxia with mental retardation and epilepsy
Parent terms: is a autosomal recessive cerebellar ataxia; is a intellectual disability; is a epilepsy
Evidence codes: IEA electronic annotation

Associated genes (1):
- Wwox (WW domain containing oxidoreductase): implicated via orthology, IEA based on WWOX (Hsa), Wwox (Mmu)
